microRNA set: positive regulation of phosphatase activity (GO:0010922)
Species: Mus musculus
Database: miEAA, GO Annotations indirect mature

microRNAs (11):
mmu-miR-687 mmu-miR-494-3p mmu-miR-129-5p mmu-miR-501-5p mmu-miR-362-5p mmu-miR-27a-3p mmu-miR-1897-5p mmu-miR-541-5p mmu-miR-148a-3p mmu-miR-378b mmu-miR-9-5p
